larval prothoracic lch3 neuron
Drosophila melanogaster, Alliance of Genome Resources curated wild-type expression

Larval neuron that innervates the prothoracic lateral triscolopidial chordotonal organ (Campos-Ortega and Hartenstein, 1997). Unlike other prothoracic lateral cluster neurons, its axon fasciculates with the mesothoracic segmental nerve, rather than the prothoracic intersegmental nerve (Campos-Ortega and Hartenstein, 1997). There are three of these cells on each side (Campos-Ortega and Hartenstein, 1997).

Identifier: FBbt:00002018
Parent terms: is a prothoracic neuron; is a larval segmental nerve sensory neuron; is a mesothoracic posterior fascicle neuron; is a larval chordotonal neuron

Genes expressed here (1):
- nan (nanchung): (embryonic stage 16, in situ reporter) PMID:12819662
